# NSC-668394

Organism: Homo sapiens
Source: DGIdb

Targets (8):
- CYP1A2 (cytochrome P450 family 1 subfamily A member 2): DTC
- HIF1A (hypoxia inducible factor 1 subunit alpha): DTC
- ALDH1A1 (aldehyde dehydrogenase 1 family member A1): DTC
- CYP2C19 (cytochrome P450 family 2 subfamily C member 19): DTC
- CYP2D6 (cytochrome P450 family 2 subfamily D member 6 (gene/pseudogene)): DTC
- HSD17B10 (hydroxysteroid 17-beta dehydrogenase 10): DTC
- CYP2C9 (cytochrome P450 family 2 subfamily C member 9): DTC
- CYP3A4 (cytochrome P450 family 3 subfamily A member 4): DTC
